# LOXIMVI

Organism: Homo sapiens
Source: Harmonizome dataset GDSC Cell Line Gene Expression Profiles
Set type: cell line
Association: gene-cell line associations by differential expression of gene across cell lines
Measurement: gene expression by microarray

Human melanoma cell line. (BRENDA Tissue and Enzyme Source Ontology, BTO_0004151)

High expression (115):
- MMP9 (matrix metallopeptidase 9)
- SIGLEC15 (sialic acid binding Ig like lectin 15)
- MSR1 (macrophage scavenger receptor 1)
- SLC22A4 (solute carrier family 22 member 4)
- SDCCAG8 (SHH signaling and ciliogenesis regulator SDCCAG8)
- CLDN14 (claudin 14)
- CD93 (CD93 molecule)
- GABRA1 (gamma-aminobutyric acid type A receptor subunit alpha1)
- ANKMY1 (ankyrin repeat and MYND domain containing 1)
- PAPPA2 (pappalysin 2)
- ATP2B1 (ATPase plasma membrane Ca2+ transporting 1)
- TMPRSS15 (transmembrane serine protease 15)
- KCNG1 (potassium voltage-gated channel modifier subfamily G member 1)
- CDK17 (cyclin dependent kinase 17)
- IFT74 (intraflagellar transport 74)
- PTPN11 (protein tyrosine phosphatase non-receptor type 11)
- ZNF550 (zinc finger protein 550)
- BMPR2 (bone morphogenetic protein receptor type 2)
- CRYBA4 (crystallin beta A4)
- DGKI (diacylglycerol kinase iota)
- CLP1 (cleavage factor polyribonucleotide kinase subunit 1)
- AATF (apoptosis antagonizing transcription factor)
- DNAJC24 (DnaJ heat shock protein family (Hsp40) member C24)
- GFPT2 (glutamine--fructose-6-phosphate transaminase 2)
- COLEC10 (collectin subfamily member 10)
- MTHFD2L (methylenetetrahydrofolate dehydrogenase (NADP+ dependent) 2 like)
- GART (phosphoribosylglycinamide formyltransferase, phosphoribosylglycinamide synthetase, phosphoribosylaminoimidazole synthetase)
- KCNK13 (potassium two pore domain channel subfamily K member 13)
- DDX43 (DEAD-box helicase 43)
- ANKRD53 (ankyrin repeat domain 53)
- ELK3 (ETS transcription factor ELK3)
- KLHL9 (kelch like family member 9)
- PAPPA (pappalysin 1)
- MAP4K4 (mitogen-activated protein kinase kinase kinase kinase 4)
- DHX29 (DExH-box helicase 29)
- PTK2 (protein tyrosine kinase 2)
- FUBP3 (far upstream element binding protein 3)
- CCL20 (C-C motif chemokine ligand 20)
- ADAMTS6 (ADAM metallopeptidase with thrombospondin type 1 motif 6)
- POP5 (POP5 ribonuclease P/MRP subunit)
- HNF4A (hepatocyte nuclear factor 4 alpha)
- MBD1 (methyl-CpG binding domain protein 1)
- NAV3 (neuron navigator 3)
- CSF3 (colony stimulating factor 3)
- SPHK1 (sphingosine kinase 1)
- TRAF3 (TNF receptor associated factor 3)
- LOC155060 (AI894139 pseudogene)
- MAFG (MAF bZIP transcription factor G)
- TRIAP1 (TP53 regulated inhibitor of apoptosis 1)
- SPANXC (SPANX family member C)
- IL13RA2 (interleukin 13 receptor subunit alpha 2)
- NRP2 (neuropilin 2)
- AJAP1 (adherens junctions associated protein 1)
- TDO2 (tryptophan 2,3-dioxygenase)
- AIM2 (absent in melanoma 2)
- ATP8B3 (ATPase phospholipid transporting 8B3)
- PGS1 (phosphatidylglycerophosphate synthase 1)
- ZMYM6 (zinc finger MYM-type containing 6)
- HTR7 (5-hydroxytryptamine receptor 7)
- TNP1 (transition protein 1)
- SUPT3H (SPT3 homolog, SAGA and STAGA complex component)
- PPWD1 (peptidylprolyl isomerase domain and WD repeat containing 1)
- CUL2 (cullin 2)
- SNRNP35 (small nuclear ribonucleoprotein U11/U12 subunit 35)
- ANKRA2 (ankyrin repeat family A member 2)
- RAPSN (receptor associated protein of the synapse)
- MECR (mitochondrial trans-2-enoyl-CoA reductase)
- PANX1 (pannexin 1)
- SAGE1 (sarcoma antigen 1)
- UTP14A (UTP14A small subunit processome component)
- PUS3 (pseudouridine synthase 3)
- RASA1 (RAS p21 protein activator 1)
- TAF15 (TATA-box binding protein associated factor 15)
- YARS2 (tyrosyl-tRNA synthetase 2)
- MS4A2 (membrane spanning 4-domains A2)
- STOML2 (stomatin like 2)
- HEBP1 (heme binding protein 1)
- DYRK3 (dual specificity tyrosine phosphorylation regulated kinase 3)
- FAP (fibroblast activation protein alpha)
- BBS10 (Bardet-Biedl syndrome 10)
- RGS10 (regulator of G protein signaling 10)
- STX18 (syntaxin 18)
- NRIP3 (nuclear receptor interacting protein 3)
- IL1B (interleukin 1 beta)
- PVT1 (Pvt1 oncogene)
- LRIT1 (leucine rich repeat, Ig-like and transmembrane domains 1)
- STX16 (syntaxin 16)
- ESM1 (endothelial cell specific molecule 1)
- MAEA (macrophage erythroblast attacher, E3 ubiquitin ligase)
- RBM22 (RNA binding motif protein 22)
- ANGPTL3 (angiopoietin like 3)
- TGFBR2 (transforming growth factor beta receptor 2)
- FDXR (ferredoxin reductase)
- LIMS1 (LIM zinc finger domain containing 1)
- LECT2 (leukocyte cell derived chemotaxin 2)
- RPL23AP7 (ribosomal protein L23a pseudogene 7)
- TUT7 (terminal uridylyl transferase 7)
- KRT34 (keratin 34)
- BICD1 (BICD cargo adaptor 1)
- PIGF (phosphatidylinositol glycan anchor biosynthesis class F)
- ZFP64 (ZFP64 zinc finger protein)
- DCHS2 (dachsous cadherin-related 2)
- FOXN1 (forkhead box N1)
- DLC1 (DLC1 Rho GTPase activating protein)
- PRDM4 (PR/SET domain 4)
- WDR74 (WD repeat domain 74)
- HMGA2 (high mobility group AT-hook 2)
- POU4F2 (POU class 4 homeobox 2)
- TNIP3 (TNFAIP3 interacting protein 3)
- TWF2 (twinfilin actin binding protein 2)
- XPC (XPC complex subunit, DNA damage recognition and repair factor)
- ATG7 (autophagy related 7)
- MC1R (melanocortin 1 receptor)
- PLAUR (plasminogen activator, urokinase receptor)
- UTP6 (UTP6 small subunit processome component)

Low expression (153):
MCTS1, C1GALT1C1, ZNF674, HLA-DMA, SFXN1, MCF2L2, SCARA3, USP9X, CREG1, UQCR10, STAG2, CORO2A, MGST2, DHCR7, PLK1, SLCO4A1, IFT70A, TNFRSF9, ICA1, TRANK1, DRD2, GLUL, SEC61A2, PPP6R2, MFNG,
WDR76, RNASET2, FLJ21369, CD34, CDK18, EPB41, ALDH5A1, NTRK2, PAOX, HAMP, ARL6IP1, GADD45G, FA2H, STYK1, PSRC1, ARSL, PLEKHG3, B3GALNT1, MTRF1L, LRRC2, MIF, OASL, KCNH6, TULP2, TTN,
DEPDC1, MRS2, NAG18, PCDHGA11, MOSPD3, SPAG1, TPD52, RBX1, FEZ1, IDH2, IL13RA1, ZBED2, CNTN1, CHEK2, TAOK2, IL9R, STX17, CDCA3, SLC27A5, CELSR2, HIBADH, SNX10, ACTB, ATP2B4, PHGDH,
AGAP2, PRDX2, AQP3, MYF5, RGS12, HSD17B10, NPR1, EBP, PRUNE1, ZNF136, INSL5, TGFA, RASSF4, MAML3, EIF2AK1, ZNF443, DLGAP5, PLPPR4, SLC2A5, NUDT18, AP1M2, ADAM28, OMD, DYSF, PCDHA5,
CEACAM4, TIMM17B, EGR2, MGAT4A, STS, BDH1, SLC25A17, ZNF415, TSR2, RND2, ZNF223, LLGL2, ZNF407, CD300A, SEMA3F, PSEN2, RAI2, DNASE2, COL18A1, PRRG4, BUB1, INSM1, CAMKV, NETO2, CENPA,
H3C7, P2RY1, H1-4, EHHADH, DMC1, KCNB1, CDO1, LAMA5, ABO, RALGPS1, LIPF, CCNB2, SPAG8, VPS53, ATP5MF, RHBDL1, ZNF44, HS3ST3B1, CYP4F8, NIPSNAP3B, ZSCAN16, PSG4, RFPL3S, DFFB, FCHO1,
FMO3, CHRNB3, KIF2C
